SMAD3 (SMAD family member 3)
Homo sapiens, ChEA3 tissue library, cervix

Content: genes co-expressed with the factor in samples of this tissue

Co-expressed genes (300):
DDR1, TAP2, QSOX1, ITGA3, TRAM2, ALS2CL, PLXNB3, ENTPD6, ARHGEF5, GPSM3, DAB2IP, STRADA, PLEKHG5, MELTF, PLXNB2, LRP10, ARHGAP23, ABHD2, TNK2, RP11-486B10.4, SEMA4B, ANO9, IGSF9, CNOT12, LENG8,
RGL2, PLD2, ZDHHC5, PML, PPP2R5B, CMTR1, EVL, SDC1, TMEM131, CAPN2, SP6, ERBB2, TUBGCP6, EHBP1L1, MNMIP1, CALB2, NDST1, ROBO3, MAPK13, YEATS2, CRKL, DVL3, CTNND1, TNFAIP2, FAT2,
KIAA1217, MYO18A, ADAMTS12, PGAP3, LLNLF-176F2.1, RYR1, CDC42BPG, IQGAP3, LAMB2, C2CD2, CEP170B, FHIP2B, ITGB4, CLDN4, ST6GAL1, ARAP3, UBA7, VANGL2, XAGE1A, KLHL36, SAMD4A, OR2I1, SIGLEC1, SMG5, PTPRF,
RP11-152F13.13, ATP2B4, C1QC, ARHGEF34P, ZNF185, NBEAL2, MATCAP1, ARHGEF1, SPEG, DGKA, FCHSD1, POFUT2, FOXJ2, CASZ1, ELK4, DTX2P1, CRYBG2, FBLN2, CEACAM21, PARP12, WDR91, CDCP1, CLSTN3, GPR68, CD5,
RP11-1094M14.8, PPP6R2, NONOP2, ARHGAP33, SCNN1A, PABPC1L, UNC5B, TNC, GABBR1, SNX33, APLP2, SHB, STK35, NLRC5, VWA1, CSF3, ENPP7P12, CPT1B, GTF2H4, HCG4P11, BCL2L2, PRKAB2, KISS1, SLC2A1, HSPG2,
UBXN7, AMN, ADAM8, ARHGEF7, PRRC2A, ARAP1, TRAJ29, TINAGL1, HDAC7, SYNGAP1, KRT19, HYOU1, LAMB3, PTP4A3, PLXNB1, GUCA1B, GRAP2, PPP1R18, RAPGEFL1, IMPG1, LEMD2, SEPTIN8, TMEM63A, ZNF318, ZAP70,
IKBKE, AXL, MINK1, CTAGE4, IGHV3-21, RXRB, ZFYVE28, LTB, PHF1, PRSS45P, IFFO2, INPP4A, HMGXB3, MST1R, H3C11, PI4KAP1, DUOXA1, MAP3K3, CAPN13, AC004951.5, IGHV4-59, PLXNA2, DYSF, TRAPPC10, EPS8L2,
GAL3ST3, TNS1, ITPKC, PPEF2, RAPGEF5, NES, RP11-814E24.3, LTBP3, AKR1E2, IGHV3-72, MLLT6, RP11-426L16.10, PDLIM4, ARHGAP40, ITPR3, HLA-A, NECTIN1, SPOCK2, IGHV3-23, SPINT1, DTX2, DUOXA2, IGHV3-20, CEP70, GPR174,
MYH14, RP11-615I2.3, CH17-262H11.1, SOX21, NOD1, STAT6, BCAM, RAB11FIP5, TMBIM1, LSR, CAPN1, CPNE5, PROM2, BAZ2A, IQCF2, USP35, IGLV1-40, SLC44A2, DCAF7, EPHX2, PIAS3, MAP3K6, FAAH, SIPA1L3, LPP,
HBA2, RP11-120K18.3, CYP4Z2P, CBLC, SLC4A11, IGHG1, STMN3, GRHL3, MRPS18AP1, PRKD2, NCEH1, ZBED4, ESAM, GTPBP1, NECTIN4, ABHD12, TRBJ1-6, RBM33, SLC23A2, NOTCH3, CYB561, H4C6, CDH24, IGLV2-14, VWA2,
AP1G2, IGHM, SFXN3, ATXN1L, LAD1, LARP4B, LLNLF-173C4.2, IGHV2-5, MAPK8IP3, TLN1, GIMAP1-GIMAP5, MDFI, SERPINE1, IGHV3-13, IGHV1-46, IGLV1-44, IGLV3-10, C22orf23, AL513122.2, NRSN1, FXYD3, ANKRD65, IGHJ1, IGHV3-30, CBL,
TBC1D9B, LIMD2, CCDC9B, CEACAM5, ZFHX3, ZDHHC18, CKMT1B, CDK5RAP3, HS6ST1, ADAM15, SOWAHB, IGHV4-55, CRELD1, CTDSP2, SDHAP2, RGMB, CAPN11, ARHGAP4, LRP1, IGHV3-49, DUSP8P1, FAM219A, TAP1, CCR8, ARHGAP45
